Organism: Homo sapiens
Source: miEAA, miRTarBase mature

microRNAs (1):
hsa-miR-196a-5p

microRNA set: SPRR2C
